Organism: Homo sapiens
Source: Enrichr library Rare Diseases AutoRIF ARCHS4 Predictions
Set type: genes associated with a disease
Resource: https://amp.pharm.mssm.edu/geneshot/

Genes (200):
APOC4-APOC2, MTARC2, RUSF1, NFE2L1, APOH, FGL1, ALB, PROC, CERS2, HPR, C2, F2, ACADVL, CPB2, HGD, INF2, PCK2, PRODH2, SHMT1, FTCD, MBL2, HAO1, SEPHS2, CLCN7, C8A,
AKT1, CFHR4, ABCG8, TMEM63B, KHSRP, GRINA, ORM2, HPD, APOC3, NECTIN2, ACSM5, BAAT, ADH1A, F11, G6PC1, ABCB11, GANAB, DNM2, LONP1, PHRF1, C4B, ABCD1, SLC22A7, ITIH4, MLEC,
ANG, NR1H4, HAO2, NAT2, ABCB4, NCOR2, ZDHHC5, F7, HPX, U2AF2, GLUD1, RP5-966M1.6, ALDH4A1, ATXN2L, CYP4F2, ANAPC2, CYP2C8, CYP8B1, RP4-608O15.3, HSD17B6, SLCO1B1, UPF1, FGB, F9, SERPINF2,
SERPINC1, UROC1, SEC16B, P4HB, SAA4, SLC2A2, AGXT2, SLC39A14, C8B, GPT, EPHX1, NOP9, DPYS, PLEKHM2, CARM1, GJB1, CYP2D6, C3P1, PLCB3, VTN, NACC1, APOC1, GYS2, ACIN1, NUCB1,
UBR4, HIRA, CFB, PCYT2, HP, ANGPTL3, EIF4G1, CFHR3, AGXT, CYP2E1, CYP4A11, TAOK2, MGAT4B, NR1I2, SDS, TDO2, ARFGAP1, C3, ARG1, SMG5, FURIN, DOT1L, PON1, C6, LPA,
GCN1, SERPINA4, F12, AKR1C4, SLC28A1, INTS1, PLG, ADIPOR2, UGT1A4, TJP2, SLC39A7, ADH6, PC, OSGIN1, HGFAC, ITIH1, INHBC, KHK, CFHR5, FGA, PTBP1, SELENOP, TRIP10, POR, INPPL1,
SUPT6H, CREB3L3, SLC25A47, SLC12A7, LDHD, UGT2B4, AADAC, CFHR2, AMBP, APOA5, EIF3B, PRRC2A, ESRRA, CLUH, ASGR2, ARHGEF11, SLC38A3, BAG6, MAOB, C4A, MOGS, KDM5C, TRIM28, HPN, ERF,
ILRUN, MST1, SLC27A2, AFM, SDF4, TMPRSS6, NPLOC4, GLYCTK, TPCN1, PAH, SLC4A2, LRP5, PCK1, SLC22A1, CYP4A22, MAT1A, C4BPA, MTND4P20, CYP2C18, KNG1, ORM1, APOC2, UGT2B7, SRCAP, CYP2C9

Set: Hyperornithinemia
